Organism: Homo sapiens
Source: ENCORI (starBase), predicted sites supported by Argonaute CLIP-seq

Targets (1981):
AAK1, AASDHPPT, ABCA1, ABCC5, ABCD3, ABCE1, ABHD18, ABI2, ABL2, AC004687.2, AC009879.2, AC012213.5, AC012254.2, AC027644.4, AC068831.6, AC098850.3, AC099850.2, AC104472.3, AC116366.1, AC118553.2, AC244197.3, ACADM, ACAP2, ACBD3, ACBD5,
ACER2, ACER3, ACKR3, ACLY, ACP3, ACSL4, ACSL6, ACTC1, ACTN1, ACTN4, ACTR10, ACTR1B, ACTR2, ACTR3, ACVR2A, ACYP1, ADAM10, ADAM23, ADAM9, ADAMTS1, ADAMTSL1, ADCY9, ADD3, ADGRL2, ADIPOR1,
ADM, ADNP, ADORA2B, ADRB1, AFF1, AFF3, AFF4, AFTPH, AGFG1, AGFG2, AGGF1, AGL, AGPAT5, AHDC1, AHI1, AHR, AIMP1, AJUBA, AK3, AK4, AKAP10, AKAP11, AKIRIN1, AKT1, AL096711.2,
AL135905.2, AL136295.1, AL136295.4, AL139353.1, AL355312.5, ALCAM, ALDH1A1, ALDH2, ALG9, ALKBH8, AMD1, AMOTL1, ANGEL2, ANK3, ANKLE2, ANKRA2, ANKRD12, ANKRD17, ANKRD46, ANKS1A, ANKS1B, ANLN, ANTXR1, ANTXR2, ANXA1,
ANXA4, AP001931.2, AP1S2, AP2B1, AP5M1, APAF1, APC, APCDD1, API5, AQP1, AQP4, ARCN1, ARF1, ARF6, ARFGEF1, ARFGEF2, ARFGEF3, ARHGAP12, ARHGAP18, ARHGAP20, ARHGAP29, ARHGAP32, ARHGAP5, ARHGEF10L, ARHGEF12,
ARHGEF26, ARHGEF40, ARHGEF7, ARID2, ARID4B, ARID5B, ARIH1, ARL2BP, ARL4A, ARL5A, ARL5B, ARMCX3, ARMCX5-GPRASP2, ARNT2, ARPC4, ARPC5, ARPP19, ARRDC3, ARSB, ASAP1, ASAP2, ASB3, ASCC3, ASNSD1, ASPH,
ASTN1, ASXL1, ASXL2, ATAD1, ATAD2, ATAD2B, ATAD5, ATF2, ATL2, ATM, ATMIN, ATP11A, ATP11B, ATP11C, ATP1A1, ATP1B1, ATP1B2, ATP2B1, ATP2B2, ATP5MG, ATP6AP2, ATP6V1B2, ATP6V1C1, ATP6V1G1, ATP8A1,
ATP8B1, ATP8B2, ATRNL1, ATXN1, ATXN7, AUTS2, AVL9, AXIN2, AZIN1, B3GNT5, B4GALT6, BACE1, BAG2, BAG4, BAMBI, BASP1, BAZ1A, BBS7, BBX, BCAP29, BCL10, BCL11A, BCL11B, BCL2, BCL2L11,
BCL9L, BCLAF1, BDNF, BHLHE40, BICD2, BIRC2, BIRC6, BLOC1S4, BLOC1S6, BLTP1, BLTP2, BMP2, BMPR2, BNIP2, BNIP3, BNIP3L, BOD1L1, BOLA3, BRD10, BRWD1, BSDC1, BTAF1, BTBD1, BTBD3, BTN2A1,
BUB3, BZW1, BZW2, C11orf58, C11orf87, C1D, C1QBP, C21orf91, C2orf69, C5orf24, C6orf120, C9orf78, CA12, CA8, CAB39, CACFD1, CACNA1D, CACUL1, CADM2, CADPS2, CALCR, CALCRL, CALD1, CALM1, CALU,
CAMK4, CAMSAP2, CAND1, CANX, CAPN2, CAPRIN1, CAPZA2, CARD8, CARF, CAST, CAT, CAV2, CAVIN2, CBFB, CBL, CBLN4, CBX4, CCDC126, CCDC127, CCDC144A, CCDC18, CCDC186, CCDC28A, CCDC43, CCDC47,
CCDC68, CCDC88A, CCDC90B, CCL2, CCL20, CCL22, CCNA2, CCND1, CCNE2, CCNG2, CCNI, CCNL1, CCNT2, CCPG1, CCSAP, CCT2, CCT6A, CD109, CD164, CD200R1, CD2AP, CD46, CD47, CD55, CD58,
CD59, CD69, CD9, CDC14A, CDC40, CDC42BPB, CDC42EP3, CDC42SE2, CDC50A, CDC73, CDK17, CDK19, CDK6, CDKN1B, CDKN2B, CEBPA, CEBPB, CEMIP, CENPQ, CEP135, CEP170, CEP44, CEP55, CEP57L1, CEP85,
CERK, CERS6, CFAP298, CGGBP1, CHD6, CHD7, CHD9, CHEK1, CHL1, CHML, CHMP1B, CHMP4C, CIAO2A, CIITA, CILK1, CLCN5, CLDN12, CLIC4, CLINT1, CLIP1, CLIP4, CLMP, CLPX, CLTC, CMPK1,
CMTM4, CMTM6, CNIH1, CNKSR2, CNN3, CNOT4, CNOT6, CNOT8, CNST, CNTFR, COA4, COL2A1, COL4A1, COL5A1, COMMD8, COPB1, COPB2, COPS2, COPS8, COQ10B, COQ7, CORO1C, COX20, CPEB1, CPEB2,
CPEB3, CPEB4, CPED1, CPNE3, CPOX, CPS1, CPSF2, CREB1, CREB5, CREBBP, CREBRF, CRIM1, CRK, CRTC2, CRYBG3, CSDE1, CSGALNACT2, CSNK2A1, CTDNEP1, CTDSPL2, CTNND1, CTR9, CTTNBP2NL, CXADR, CXCL1,
CXCL5, CYBB, CYFIP1, DAPK1, DBT, DCAF12, DCAF17, DCAF7, DCBLD1, DCDC2, DCK, DCP1A, DCP2, DCTN4, DCUN1D1, DDAH1, DDHD2, DDX17, DDX21, DDX3X, DDX46, DDX55, DEGS1, DEK, DENND11,
DENND1B, DENND5B, DEPDC1, DEPDC1B, DESI1, DGKI, DHX37, DHX40, DICER1, DIP2C, DKK3, DLC1, DLD, DLG1, DMD, DMXL1, DNAJA2, DNAJB12, DNAJB14, DNAJB4, DNAJB9, DNAJC10, DNAJC11, DNAJC13, DNAJC24,
DNAJC6, DNASE1L1, DOCK1, DOCK10, DOCK4, DOK6, DPP8, DPY19L1, DPY19L4, DR1, DSC3, DSG2, DSN1, DST, DSTN, DSTYK, DTX3L, DUS4L-BCAP29, DUSP10, DUSP19, DUSP6, DYNC1LI2, DYNC2LI1, DYNLT3, DYRK1A,
DYRK2, DZIP1, DZIP3, ECT2, EDEM3, EDIL3, EEA1, EFCAB14, EFNB2, EFR3A, EID2, EIF2S2, EIF3A, EIF3E, EIF3L, EIF3M, EIF4E, EIF4G1, EIF4G2, EIF5, EIF5A2, ELAVL2, ELL2, ELMOD1, ELMOD2,
ELOC, ELOVL2, ELOVL5, ELOVL6, ELOVL7, ELP4, EMC7, EML1, EML4, EMP1, EMSY, EN2, ENAH, ENDOD1, ENO2, ENSA, ENTPD4, EP300, EPAS1, EPB41L1, EPC2, EPG5, EPHA4, EPHA5, EPHB4,
EPS15, ERAP1, ERBIN, ERC1, ERG, ERI1, ERICH3, ERLEC1, ERO1A, ESM1, ESYT2, ETF1, ETNK1, ETS2, ETV1, ETV3, EVI2B, EVI5, EVX2, EXOC7, EXOC8, EXOSC3, EXOSC6, EYA1, F2RL1,
F3, FAF2, FAM120A, FAM135A, FAM13A, FAM171B, FAM174A, FAM222A, FAM222B, FAM76A, FAM76B, FAM8A1, FAM91A1, FAR1, FAS, FAT3, FAT4, FBLN2, FBXL12, FBXL3, FBXO11, FBXO30, FBXO33, FBXO36, FBXO45,
FBXO8, FCF1, FECH, FEM1B, FEM1C, FEZ2, FGB, FGD6, FGF5, FHIP2A, FHL1, FIGN, FKBP14, FKBP1A, FLRT2, FLT1, FMR1, FNDC3A, FNDC3B, FNIP1, FOS, FOSB, FOSL2, FOXC1, FOXG1,
FOXO1, FOXO3, FOXP1, FRMD6, FRMPD4, FRS2, FSTL1, FUT9, FZD3, FZD6, FZD8, G2E3, G3BP1, G3BP2, GABARAPL1, GABARAPL2, GABRA1, GABRB2, GADD45B, GALNT11, GALNT6, GALNT7, GAS1, GAS7, GASK1B,
GATA3, GCH1, GCLC, GCLM, GCNT1, GCNT2, GDA, GDPD1, GFOD1, GHITM, GINS3, GJA1, GJC1, GLCCI1, GLI3, GLIPR1, GLIS3, GLO1, GMEB1, GMFB, GNAI1, GNB2, GNB5, GNG12, GNL3,
GNPNAT1, GOLGA7, GOLPH3, GOLPH3L, GORASP2, GP2, GPATCH2L, GPNMB, GPRASP3, GPX8, GREM1, GRK3, GRPEL2, GSKIP, GSPT1, GTF2A1, GTF2A2, GTF2H5, GTF3C4, GUCY1A2, GUCY1B1, GUF1, GULP1, GXYLT1, H1-0,
H3-3B, HACD2, HACE1, HADHB, HAPSTR1, HAUS3, HCFC1, HCFC2, HDHD2, HEATR5A, HEATR5B, HECTD1, HECTD4, HEG1, HELLS, HELZ, HERC4, HES1, HEXA, HEXIM1, HHIP, HIBADH, HIPK1, HIPK2, HIVEP1,
HIVEP2, HLF, HMBOX1, HMGB3, HMGCR, HMMR, HNRNPA0, HNRNPA1, HNRNPA2B1, HNRNPA3, HNRNPC, HNRNPDL, HNRNPLL, HNRNPU, HOOK1, HOXA10, HOXA11, HOXA9, HOXB7, HOXB8, HPRT1, HS2ST1, HS3ST3B1, HSBP1, HSD17B12,
HSDL2, HSPA13, HSPA4, HSPA9, HSPH1, HTRA2, HUWE1, ICE1, IDH1, IDI1, IDS, IFIT1, IFIT5, IFNAR1, IFNAR2, IGFBP7, IGSF3, IKBIP, IKBKB, IKZF2, IL15RA, IL1A, IL1RAP, IL6ST, ING3,
INO80D, INSIG1, INSIG2, IPCEF1, IPMK, IPO5, IPO7, IPO8, IQCK, IQGAP1, IQSEC1, IREB2, IRF2BP2, IRF8, IRS2, ITGA1, ITGA2, ITGA6, ITGAV, ITGB3, ITGB8, ITPR1, ITPRIPL2, ITSN2, JADE1,
JAK2, JARID2, JMJD1C, JMY, JRKL, KALRN, KAT6A, KAT7, KATNAL1, KBTBD8, KCMF1, KCNC2, KCNC4, KCNMA1, KCNT2, KCTD12, KCTD20, KDELR2, KDM3B, KDM5A, KDM5B, KDR, KHDC4, KHSRP, KIAA0408,
KIAA1191, KIF20A, KIF2A, KIF3A, KIF5B, KIF5C, KIFBP, KIRREL1, KLF3, KLF5, KLF6, KLF7, KLF9, KLHDC10, KLHDC2, KLHL13, KLHL2, KLHL24, KLHL28, KLHL5, KMT2C, KMT5B, KPNA1, KPNA5, KPNA6,
KRABD4, KRAS, KTN1, L1CAM, L2HGDH, L3HYPDH, LAMC1, LAMP2, LAMTOR3, LANCL1, LARP1, LARP4, LARP4B, LATS1, LATS2, LCOR, LDLR, LDLRAD4, LEPR, LEPROTL1, LGR4, LHFPL2, LIFR, LIMCH1, LIMD1,
LIN28B, LIN7C, LIPA, LLPH, LMAN1, LMAN2, LMBRD1, LMBRD2, LMLN, LMO2, LMO4, LNPEP, LNPK, LONRF2, LOX, LOXL2, LPAR3, LPGAT1, LPL, LPP, LRIG3, LRP11, LRP1B, LRP6, LRRC58,
LRRFIP1, LRRTM3, LSAMP, LSM14A, LSM14B, LSM5, LTBP1, LTV1, LUZP1, LYVE1, MACC1, MACIR, MACROH2A1, MAFG, MAFK, MAGT1, MAK, MAMDC2, MAML1, MAN1A1, MAN1A2, MAN2A2, MANEA, MAP1B, MAP2,
MAP2K4, MAP3K1, MAP3K12, MAP3K2, MAP3K21, MAP3K7, MAP4K3, MAP7, MAP9, MAPK1, MAPRE1, MAPRE2, MAPRE3, MARK1, MARS2, MAT2A, MATR3, MB21D2, MBD1, MBD2, MBLAC2, MBNL1, MBNL2, MBNL3, MBTD1,
MCFD2, MCL1, MCMBP, MCU, MDM2, MDM4, MECOM, MECP2, MED12L, MED13, MED13L, MED14, MED15, MEF2A, MEF2C, MEF2D, MEGF10, MEIS1, MET, METAP1, METRNL, MEX3A, MEX3B, MEX3C, MEX3D,
MFSD6, MGAT4A, MIA2, MIB1, MICU1, MIER3, MINDY2, MINPP1, MIS18A, MIS18BP1, MISO1, MKLN1, MLLT1, MLLT11, MLX, MMD, MME, MMGT1, MMP14, MMP16, MMRN1, MMS22L, MOB4, MOCS2, MOCS3,
MON2, MORC3, MOSPD2, MPC1, MPDZ, MPHOSPH6, MPZL2, MRPL19, MRPL49, MRPS16, MTARC1, MTCH2, MTDH, MTERF1, MTFMT, MTHFD2, MTMR12, MTMR4, MTMR9, MTR, MTRFR, MTX2, MTX3, MYBL1, MYEF2,
MYH10, MYLIP, MYLK, MYNN, MYO10, MYO1B, MYO1E, MYO5A, MYO9A, MYOF, MYORG, MYSM1, MYZAP, MZT1, N4BP2, NAA16, NAA25, NABP1, NAMPT, NANP, NAP1L1, NAP1L5, NAPB, NARS1, NCAM2,
NCAPG, NCBP1, NCEH1, NCK1, NCKAP1, NCKAP5, NCOA1, NCOA2, NCOA3, NCOA4, NCOA6, NCOA7, NCOR2, NDFIP2, NDN, NDRG4, NDUFA5, NDUFB5, NDUFS1, NEBL, NECAB1, NECTIN4, NEDD4, NEDD4L, NEGR1,
NEMF, NEMP1, NET1, NETO1, NEUROD1, NEXN, NF1, NF2, NFAT5, NFE2L2, NFIA, NFIB, NFIL3, NFIX, NGLY1, NHLRC2, NHSL1, NID1, NIF3L1, NIFK, NIN, NIP7, NIPAL1, NIPBL, NKIRAS2,
NKX2-2, NLN, NNT, NOC3L, NOG, NOM1, NOS3, NOTCH1, NOTCH2, NOVA1, NPAS2, NPAT, NPHP3, NPHP3-ACAD11, NR1D2, NR2C2, NR2F2, NR3C1, NR4A3, NRAS, NRN1, NRP1, NRP2, NRXN1, NSD1,
NSD2, NSFL1C, NSUN3, NSUN4, NT5E, NTN4, NTRK2, NUDT21, NUDT3, NUFIP2, NUMBL, NUP153, NUP50, NUP58, NUS1, NXPE3, OAT, OCIAD1, OCRL, ODF2L, ODR4, OLFM3, ONECUT2, ORC5, ORMDL1,
OSBPL8, OSGIN2, OSTF1, OSTM1, OTUD4, OXCT1, OXR1, P2RY1, PABIR2, PABPC3, PABPC4, PAFAH1B1, PAIP2, PAIP2B, PAK2, PALM2AKAP2, PALS1, PAM, PAPOLA, PAPPA, PAPSS2, PARD6B, PARP8, PAXBP1, PBX3,
PCDH10, PCDH7, PCDH8, PCDHA1, PCDHA10, PCDHA11, PCDHA12, PCDHA13, PCDHA2, PCDHA3, PCDHA4, PCDHA5, PCDHA6, PCDHA7, PCDHA8, PCDHA9, PCDHAC1, PCDHAC2, PCDHB14, PCGF5, PCLO, PCMT1, PCMTD2, PCNP, PDCD10,
PDCD6IP, PDCL, PDE10A, PDE4B, PDE4D, PDGFC, PDIK1L, PDK1, PDLIM5, PDP1, PDP2, PDPK1, PDS5A, PDZD11, PDZD8, PEG10, PELI1, PELI2, PER3, PEX13, PEX2, PFDN1, PFDN4, PGAP1, PGM2L1,
PGM3, PGS1, PHACTR2, PHACTR3, PHC3, PHF10, PHF20, PHF5A, PHF6, PI15, PICALM, PIGK, PIGW, PIK3C2A, PIK3R4, PIKFYVE, PIP4K2A, PIP4P2, PITPNB, PITPNC1, PITPNM3, PITX2, PJA2, PKN2, PKP2,
PKP4, PLAC8, PLAG1, PLAGL2, PLCB1, PLCL1, PLEKHA1, PLEKHA3, PLEKHA5, PLEKHB2, PLN, PLOD2, PLPP3, PLSCR1, PLSCR4, PLXNA2, PM20D2, PMAIP1, PMEPA1, PMP2, PNISR, PNRC1, PNRC2, POGK, POGZ,
POLK, POLQ, POLR1F, POLR2H, PON2, PPAT, PPFIBP1, PPIG, PPIL4, PPM1A, PPM1B, PPM1K, PPM1L, PPP1CC, PPP1R15B, PPP1R2, PPP1R9A, PPP2CA, PPP2R5E, PPP3CA, PPTC7, PRAG1, PRC1, PRDM1, PRDM2,
PRDX3, PRELID3B, PREX1, PRKAA1, PRKAA2, PRKAB2, PRKAR1A, PRKCA, PRKCD, PRKCE, PRKD3, PROS1, PRPF39, PRPF40A, PRPS2, PRRC2C, PRRG1, PRRX1, PRTG, PSAT1, PSD3, PSIP1, PSMA3, PSMC6, PSME3IP1,
PTAR1, PTBP1, PTBP3, PTEN, PTGES3, PTGS2, PTMA, PTP4A1, PTPN11, PTPN12, PTPN20, PTPN4, PTPRE, PTPRG, PTPRK, PTTG1IP, PUM1, PUM2, PURA, PWWP2A, PXYLP1, PYGO2, QKI, QSER1, RAB10,
RAB11A, RAB11FIP2, RAB12, RAB21, RAB22A, RAB23, RAB2B, RAB33B, RAB39A, RAB3B, RAB3GAP2, RAB3IP, RAB5A, RAB5B, RAB8B, RABGAP1, RABGEF1, RABGGTB, RAC1, RAD23B, RAD50, RAI1, RAI14, RALA, RALGAPB,
RALGDS, RAMAC, RANBP6, RANBP9, RAP1A, RAP1B, RAPGEF2, RAPH1, RASA2, RASAL2, RASSF2, RASSF8, RBCK1, RBFOX1, RBFOX2, RBM12, RBM12B, RBM22, RBM23, RBM26, RBM27, RBM39, RBM4, RBM41, RBM48,
RBM7, RBPJ, RBSN, RC3H2, RCAN1, RCC2, RCHY1, RCN2, RCOR1, RDH11, RDX, RECK, REEP3, REEP5, RELCH, REST, RETREG3, REXO2, RFC3, RFK, RFTN2, RFWD3, RFX3, RFX7, RFXAP,
RGCC, RGS1, RGS4, RGS5, RHBDF1, RHOBTB3, RHOQ, RHOU, RIC1, RICTOR, RIMOC1, RIT1, RMND5A, RMP64, RND3, RNF11, RNF111, RNF128, RNF13, RNF14, RNF144B, RNF146, RNF2, RNF214, RNF217,
RNF38, RNF4, RNF44, RNFT1, RO60, ROBO1, ROCK2, RORA, RP2, RPE, RPL22L1, RPL38, RPRD2, RPS10-NUDT3, RPS15A, RPS6KA3, RREB1, RRP15, RRP1B, RRS1, RSBN1, RSF1, RTKN2, RTN3, RTN4,
RUFY2, RUNX1, RYBP, SACM1L, SAMD8, SAP18, SAR1B, SARAF, SATB1, SATB2, SAV1, SAXO6, SBNO1, SC5D, SCAF11, SCAF4, SCARB1, SCFD1, SCML1, SCML2, SCN1A, SCN9A, SCOC, SCRN3, SCYL2,
SEC11A, SEC23A, SEC23B, SEC24A, SEC31A, SEC62, SEC63, SECISBP2L, SEL1L, SELENOI, SEMA3C, SENP6, SENP7, SEPTIN10, SERBP1, SERPINI1, SERTM1, SESN3, SESTD1, SETD2, SETD5, SETD7, SF3B1, SGPL1, SH3BGRL,
SH3GL3, SH3PXD2A, SHCBP1, SHMT1, SHOC2, SHPRH, SHTN1, SIKE1, SIX4, SKI, SKIL, SLAIN2, SLC10A7, SLC11A2, SLC12A2, SLC16A1, SLC16A14, SLC24A2, SLC25A12, SLC25A22, SLC25A27, SLC25A32, SLC25A36, SLC25A5, SLC26A2,
SLC2A13, SLC30A1, SLC30A6, SLC30A7, SLC35A3, SLC35A5, SLC35F1, SLC35F5, SLC38A1, SLC38A2, SLC39A10, SLC41A2, SLC41A3, SLC44A1, SLC4A7, SLC5A3, SLC6A15, SLC6A17, SLC71A1, SLC7A1, SLC7A11, SLC7A2, SLC8A1, SLF2, SLIT3,
SLITRK3, SLK, SLMAP, SMAD2, SMAD5, SMAD9, SMAP1, SMARCAD1, SMARCC1, SMCHD1, SMG1, SMG8, SMIM14, SMIM15, SMIM3, SNAP25, SNCA, SNRK, SNRNP27, SNRPA1, SNRPB, SNTB2, SNX1, SNX13, SNX16,
SNX18, SNX27, SNX4, SNX9, SOAT1, SOCS3, SOCS4, SOCS5, SOCS6, SON, SORT1, SOS1, SOWAHC, SOX4, SP1, SP3, SPAG9, SPAST, SPATA6, SPATS2L, SPDL1, SPOCK1, SPOPL, SPPL3, SPRED1,
SPRY2, SPTBN1, SPTLC1, SPTSSA, SPTSSB, SREK1IP1, SRP14, SRP9, SRPK1, SRPK2, SRPX, SRSF1, SRSF10, SRSF2, SRSF4, SRSF5, SRSF7, SRSF8, SSH2, SSR1, SSR3, ST3GAL5, ST7, ST8SIA2, ST8SIA4,
STAG2, STAM2, STARD13, STARD4, STAU1, STAU2, STC1, STEAP2, STEAP3, STK17B, STK38L, STK39, STK4, STMP1, STOM, STRADB, STRAP, STRN3, STX12, STX16, STX6, STXBP5, STYX, SUCO, SULF2,
SUMO3, SUMO4, SUPT4H1, SUV39H2, SV2B, SVEP1, SVIP, SWAP70, SYAP1, SYBU, SYF2, SYNE1, SYNE2, SYNGR2, SYNM, SYPL2, TAB2, TACC1, TAF2, TAF3, TAF5L, TAF7, TAGAP, TAPT1, TASOR,
TAX1BP1, TBC1D15, TBC1D9, TBCC, TBL1XR1, TBX3, TCF4, TEAD1, TECRL, TENT2, TENT5A, TET3, TFDP1, TFPI, TFRC, TGFA, TGFBI, TGIF2, THAP2, THAP5, THUMPD1, TIFA, TIMCC, TIMP3, TIPARP,
TJP1, TLCD4, TLE4, TLK1, TM4SF18, TM9SF1, TM9SF2, TM9SF4, TMED2, TMED4, TMED5, TMED7, TMEFF2, TMEM109, TMEM117, TMEM123, TMEM128, TMEM135, TMEM143, TMEM161B, TMEM167A, TMEM18, TMEM181, TMEM184C, TMEM192,
TMEM196, TMEM236, TMEM237, TMEM245, TMEM267, TMEM33, TMEM41B, TMEM64, TMF1, TMOD2, TMSB10, TMTC2, TMTC3, TNFAIP3, TNFRSF11B, TNFSF9, TNKS, TNKS2, TNPO1, TNRC18, TNRC6A, TNRC6B, TNS1, TOGARAM1, TOM1L1,
TOM1L2, TOMM20, TOP1, TOR2A, TP53BP2, TP53INP1, TPD52, TPD52L2, TPP1, TPP2, TPPP, TRA2A, TRAF6, TRAM1, TRAPPC8, TRERF1, TRIM2, TRIM23, TRIM24, TRIM25, TRIM35, TRIM44, TRIP12, TRIP13, TRIQK,
TRMT112, TRNT1, TRPC1, TRPS1, TRUB1, TSC22D2, TSC22D4, TSEN15, TSHZ1, TSN, TSNAX, TSPAN13, TTBK2, TTC14, TTC5, TTC8, TTLL7, TVP23B, TVP23C, TXNDC9, TXNIP, TXNRD1, TYW1, U2SURP, UACA,
UBA6, UBAP2L, UBE2D1, UBE2D3, UBE2E3, UBE2I, UBE2J1, UBE2K, UBE2V2, UBE2W, UBE3A, UBE4A, UBQLN1, UBR3, UBR7, UFL1, UGCG, UHMK1, UNC13B, USO1, USP12, USP14, USP15, USP25, USP31,
USP37, USP42, USP45, USP47, USP48, USP53, USP6NL, UTRN, UTY, VAMP2, VAMP4, VAPB, VAV3, VCPIP1, VEGFA, VEGFC, VEZF1, VGLL3, VHL, VPS13A, VPS13C, VPS26A, VPS36, VPS41, VSNL1,
VSTM2A, VTA1, VWA5A, WASF1, WASHC4, WASL, WDFY1, WDFY2, WDR17, WDR20, WDR26, WDR72, WDR75, WDR82, WNK1, WNT5A, WSB1, WSB2, WTAP, WWTR1, XBP1, XIAP, XIRP2, XPO1, XPO4,
XPR1, XRCC5, XRN1, YAP1, YEATS4, YIPF4, YME1L1, YOD1, YPEL2, YPEL5, YRDC, YTHDC2, YTHDF1, YTHDF2, YTHDF3, YWHAB, YWHAG, ZBTB1, ZBTB11, ZBTB18, ZBTB20, ZBTB21, ZBTB34, ZBTB35, ZBTB38,
ZBTB4, ZBTB41, ZBTB43, ZBTB5, ZBTB6, ZC3H12C, ZC3H14, ZC3H7B, ZCCHC14, ZCCHC2, ZCCHC24, ZCCHC9, ZDBF2, ZDHHC17, ZDHHC2, ZDHHC21, ZDHHC5, ZEB1, ZEB2, ZFP28, ZFP36, ZFP36L2, ZFP91, ZFYVE16, ZIC5,
ZKSCAN1, ZMAT3, ZMYM1, ZMYND11, ZNF106, ZNF12, ZNF148, ZNF175, ZNF185, ZNF207, ZNF217, ZNF236, ZNF24, ZNF248, ZNF25, ZNF257, ZNF260, ZNF264, ZNF268, ZNF275, ZNF280B, ZNF281, ZNF292, ZNF302, ZNF304,
ZNF397, ZNF43, ZNF445, ZNF493, ZNF503, ZNF507, ZNF516, ZNF566, ZNF614, ZNF618, ZNF621, ZNF626, ZNF638, ZNF644, ZNF652, ZNF675, ZNF678, ZNF704, ZNF706, ZNF708, ZNF711, ZNF714, ZNF718, ZNF721, ZNF780A,
ZNF780B, ZNF791, ZNF800, ZNRF2, ZSWIM6, ZYG11B

microRNA: hsa-miR-374a-5p
